# complex partial epilepsy

Organism: Homo sapiens
Source: Rat Genome Database disease ontology annotations
Evidence codes: EXP inferred from experiment

A disorder characterized by recurrent partial seizures marked by impairment of cognition. During the seizure the individual may experience a wide variety of psychic phenomenon including formed hallucinations, illusions, deja vu, intense emotional feelings, confusion, and spatial disorientation. Focal motor activity, sensory alterations and AUTOMATISM may also occur. Complex partial seizures often originate from foci in one or both temporal lobes. The etiology may be idiopathic (cryptogenic partial complex epilepsy) or occur as a secondary manifestation of a focal cortical lesion (symptomatic partial complex epilepsy). (From Adams et al., Principles of Neurology, 6th ed, pp317-8)

Genes annotated directly (1):
- SCN3A (sodium voltage-gated channel alpha subunit 3): EXP from CTD PMID:18242854

Identifier: DOID:12382
Synonyms: complex partial epileptic seizure; complex partial seizure disorder; cryptogenic partial complex epilepsy; Disorder, Complex Partial Seizures; Psychic Equivalent Epilepsy; psychomotor epilepsy
Parent terms: is a focal epilepsy
